# Early Pregnancy Loss

Organism: Homo sapiens
Source: DisGeNET, curated associations
Class: Finding

Associated genes (109):
- AGTR1 (angiotensin II receptor type 1): score 0.30; CTD; 1 papers
- AHR (aryl hydrocarbon receptor): score 0.30; CTD; 1 papers
- ALPG (alkaline phosphatase, germ cell): score 0.30; CTD; 1 papers
- APOE (apolipoprotein E): score 0.30; CTD; 1 papers
- ARNT (aryl hydrocarbon receptor nuclear translocator): score 0.30; CTD; 1 papers
- CEACAM1 (CEA cell adhesion molecule 1): score 0.30; CTD; 1 papers
- CD7 (CD7 molecule): score 0.30; CTD; 1 papers
- CD8A (CD8 subunit alpha): score 0.30; CTD; 1 papers
- CD68 (CD68 molecule): score 0.30; CTD; 1 papers
- CD69 (CD69 molecule): score 0.30; CTD; 1 papers
- CEACAM5 (CEA cell adhesion molecule 5): score 0.30; CTD; 1 papers
- COL1A1 (collagen type I alpha 1 chain): score 0.30; CTD; 1 papers
- COL1A2 (collagen type I alpha 2 chain): score 0.30; CTD; 1 papers
- COL4A6 (collagen type IV alpha 6 chain): score 0.30; CTD; 1 papers
- COL5A1 (collagen type V alpha 1 chain): score 0.30; CTD; 1 papers
- COL5A2 (collagen type V alpha 2 chain): score 0.30; CTD; 1 papers
- COL6A1 (collagen type VI alpha 1 chain): score 0.30; CTD; 1 papers
- COL6A3 (collagen type VI alpha 3 chain): score 0.30; CTD; 1 papers
- COL9A2 (collagen type IX alpha 2 chain): score 0.30; CTD; 1 papers
- COL13A1 (collagen type XIII alpha 1 chain): score 0.30; CTD; 1 papers
- CSF3 (colony stimulating factor 3): score 0.30; CTD; 1 papers
- CYP1A1 (cytochrome P450 family 1 subfamily A member 1): score 0.30; CTD; 2 papers
- CYP24A1 (cytochrome P450 family 24 subfamily A member 1): score 0.30; CTD; 1 papers
- DHFR (dihydrofolate reductase): score 0.30; CTD; 1 papers
- ECM2 (extracellular matrix protein 2): score 0.30; CTD; 1 papers
- ECM1 (extracellular matrix protein 1): score 0.30; CTD; 1 papers
- EMP1 (epithelial membrane protein 1): score 0.30; CTD; 1 papers
- FGF7 (fibroblast growth factor 7): score 0.30; CTD; 1 papers
- FN1 (fibronectin 1): score 0.30; CTD; 1 papers
- IFI6 (interferon alpha inducible protein 6): score 0.30; CTD; 1 papers
- GLS (glutaminase): score 0.30; CTD; 1 papers
- HABP2 (hyaluronan binding protein 2): score 0.30; CTD; 1 papers
- HSD17B1 (hydroxysteroid 17-beta dehydrogenase 1): score 0.30; CTD; 1 papers
- IFI35 (interferon induced protein 35): score 0.30; CTD; 1 papers
- IFNA10 (interferon alpha 10): score 0.30; CTD; 1 papers
- IGF1 (insulin like growth factor 1): score 0.30; CTD; 1 papers
- IGF2 (insulin like growth factor 2): score 0.30; CTD; 1 papers
- IGFBP1 (insulin like growth factor binding protein 1): score 0.30; CTD; 1 papers
- IGFBP3 (insulin like growth factor binding protein 3): score 0.30; CTD; 1 papers
- IGFBP6 (insulin like growth factor binding protein 6): score 0.30; CTD; 1 papers
- IL1B (interleukin 1 beta): score 0.30; CTD; 1 papers
- IL5RA (interleukin 5 receptor subunit alpha): score 0.30; CTD; 1 papers
- IL6 (interleukin 6): score 0.30; CTD; 1 papers
- IL9 (interleukin 9): score 0.30; CTD; 1 papers
- IL11 (interleukin 11): score 0.30; CTD; 1 papers
- IL12B (interleukin 12B): score 0.30; CTD; 1 papers
- IL16 (interleukin 16): score 0.30; CTD; 1 papers
- INHA (inhibin subunit alpha): score 0.30; CTD; 1 papers
- CXCL10 (C-X-C motif chemokine ligand 10): score 0.30; CTD; 1 papers
- ITGB4 (integrin subunit beta 4): score 0.30; CTD; 1 papers
- ITGB6 (integrin subunit beta 6): score 0.30; CTD; 1 papers
- JAK2 (Janus kinase 2): score 0.30; CTD; 1 papers
- CD82 (CD82 molecule): score 0.30; CTD; 1 papers
- LAMA4 (laminin subunit alpha 4): score 0.30; CTD; 1 papers
- LGALS3 (galectin 3): score 0.30; CTD; 1 papers
- LIF (LIF interleukin 6 family cytokine): score 0.30; CTD; 1 papers
- MAP2 (microtubule associated protein 2): score 0.30; CTD; 1 papers
- MGAT2 (alpha-1,6-mannosyl-glycoprotein 2-beta-N-acetylglucosaminyltransferase): score 0.30; CTD; 1 papers
- MGP (matrix Gla protein): score 0.30; CTD; 1 papers
- MMP7 (matrix metallopeptidase 7): score 0.30; CTD; 1 papers
- MMP11 (matrix metallopeptidase 11): score 0.30; CTD; 1 papers
- MMP12 (matrix metallopeptidase 12): score 0.30; CTD; 1 papers
- MMP15 (matrix metallopeptidase 15): score 0.30; CTD; 1 papers
- MMP19 (matrix metallopeptidase 19): score 0.30; CTD; 1 papers
- MUC4 (mucin 4, cell surface associated): score 0.30; CTD; 1 papers
- CEACAM6 (CEA cell adhesion molecule 6): score 0.30; CTD; 1 papers
- NCAM1 (neural cell adhesion molecule 1): score 0.30; CTD; 1 papers
- PAEP (progestagen associated endometrial protein): score 0.30; CTD; 1 papers
- PGF (placental growth factor): score 0.30; CTD; 1 papers
- PRLR (prolactin receptor): score 0.30; CTD; 1 papers
- KLK10 (kallikrein related peptidase 10): score 0.30; CTD; 1 papers
- PTGIS (prostaglandin I2 synthase): score 0.30; CTD; 1 papers
- PTHLH (parathyroid hormone like hormone): score 0.30; CTD; 1 papers
- RBP4 (retinol binding protein 4): score 0.30; CTD; 1 papers
- SERPINB3 (serpin family B member 3): score 0.30; CTD; 1 papers
- SERPINB4 (serpin family B member 4): score 0.30; CTD; 1 papers
- SST (somatostatin): score 0.30; CTD; 1 papers
- TFRC (transferrin receptor): score 0.30; CTD; 1 papers
- TGFB1 (transforming growth factor beta 1): score 0.30; CTD; 1 papers
- TGFBI (transforming growth factor beta induced): score 0.30; CTD; 1 papers
- TGFBR1 (transforming growth factor beta receptor 1): score 0.30; CTD; 1 papers
- TIMP2 (TIMP metallopeptidase inhibitor 2): score 0.30; CTD; 1 papers
- TIMP3 (TIMP metallopeptidase inhibitor 3): score 0.30; CTD; 1 papers
- TNR (tenascin R): score 0.30; CTD; 1 papers
- TRAF1 (TNF receptor associated factor 1): score 0.30; CTD; 1 papers
- TNFSF13 (TNF superfamily member 13): score 0.30; CTD; 1 papers
- TNFSF10 (TNF superfamily member 10): score 0.30; CTD; 1 papers
- CD164 (CD164 molecule): score 0.30; CTD; 1 papers
- CD84 (CD84 molecule): score 0.30; CTD; 1 papers
- CD163 (CD163 molecule): score 0.30; CTD; 1 papers
- CRISP3 (cysteine rich secretory protein 3): score 0.30; CTD; 1 papers
- FST (follistatin): score 0.30; CTD; 1 papers
- IFI44 (interferon induced protein 44): score 0.30; CTD; 1 papers
- SPAG5 (sperm associated antigen 5): score 0.30; CTD; 1 papers
- CD226 (CD226 molecule): score 0.30; CTD; 1 papers
- DIAPH2-AS1 (DIAPH2 antisense RNA 1): score 0.30; CTD; 1 papers
- IL24 (interleukin 24): score 0.30; CTD; 1 papers
- MAPRE3 (microtubule associated protein RP/EB family member 3): score 0.30; CTD; 1 papers
- SDF2L1 (stromal cell derived factor 2 like 1): score 0.30; CTD; 1 papers
- FLRT3 (fibronectin leucine rich transmembrane protein 3): score 0.30; CTD; 1 papers
- FETUB (fetuin B): score 0.30; CTD; 1 papers
- CHIA (chitinase acidic): score 0.30; CTD; 1 papers
- ACKR4 (atypical chemokine receptor 4): score 0.30; CTD; 1 papers
- IL20RA (interleukin 20 receptor subunit alpha): score 0.30; CTD; 1 papers
- PCDHA3 (protocadherin alpha 3): score 0.30; CTD; 1 papers
- MMP26 (matrix metallopeptidase 26): score 0.30; CTD; 1 papers
- LGALS14 (galectin 14): score 0.30; CTD; 1 papers
- ACE2 (angiotensin converting enzyme 2): score 0.30; CTD; 1 papers
- CSRNP3 (cysteine and serine rich nuclear protein 3): score 0.30; CTD; 1 papers

UMLS: C3830362
